# NONMMUG040748

Organism: Mus musculus
Source: miEAA, NPInter mature

microRNAs (5):
- mmu-miR-190a-5p
- mmu-miR-190b-5p
- mmu-miR-32-5p
- mmu-miR-367-3p
- mmu-miR-882
